Organism: Danio rerio
Source: FishEnrichr library Anatomy GeneRIF Predicted zscore
Set type: genes predicted for the term from their co-expression with genes already linked to it

Genes (42):
alcamb, amotl2a, boc, cdh2, cemip2, col4a5, col4a6, dla, dld, dvl2, epha4a, fbn3, fgfr1a, frem1b, fzd7b, gli2a, gli2b, gpc4, greb1, hdac1, her8a, hoxb1a, hoxd4a, lama1, lamb1a,
neurog1, notch3, olig4, pcdh18b, ptch2, sae1, sec31a, smarca4a, smo, sox11a, sulf1, tfap2a, vangl2, wls, wnt5b, yap1, znf503

Gene list: midbrain hindbrain boundary neural tube
